Arcuate hypothalamic nucleus
Mus musculus (genes given as human orthologs), Harmonizome dataset Allen Brain Atlas Adult Mouse Brain Tissue Gene Expression Profiles

Set type: tissue
Association: gene-tissue associations by differential expression of gene across tissues
Measurement: gene expression by in situ hybridization

High expression (1645):
LRCH2, PRKN, MRGPRX2, SERPINA3, RPS25, PRKD3, GCA, NXN, RNH1, KCTD14, TUB, MANSC1, CSTA, RPL18A, HACD4, ZMYM4, ITGAM, KDM4C, CLBA1, C14orf119, ASB6, WASHC4, NPY, CFAP418, DIO2,
VSIR, METTL8, BTNL2, RPS12, PLAC8L1, RPN1, EIF3I, TOMM6, PARP9, ZFYVE19, DCLRE1B, RPS7, CDH2, STAT3, CRABP1, IL17RE, SSH3, MKLN1, TOM1L1, PLEK2, P4HA2, ZNF8, CDX2, UBASH3A, ACP1,
RAN, PLAGL1, GATC, SLC71A2, TSN, RPL17, SLC25A32, NT5DC2, AGRP, OCSTAMP, CBX5, XBP1, SGPP1, ERP29, NAA80, VIL1, SAMSN1, ATG16L2, GALM, ODAD1, GPR17, SLC33A1, GGCX, PSMD4, TAF9B,
OPN4, PLEKHA3, PDIA3, UFSP1, TP53RK, RPL19, MMAA, FRZB, LIN54, C19orf53, ANKRD10, RIC1, E2F2, ABTB1, SEC61B, MYCBP, NOP58, NUBP2, CITED1, DDX55, ADAMTS1, DTX1, LRPAP1, SLC68A1, DPP3,
SLC6A6, ATPAF2, PLXNC1, SLC5A9, CST11, UNC45A, FUNDC1, IL4, ZHX3, FSCN3, CRYZ, RYBP, LZTFL1, LRRD1, DNAJC11, SCNN1G, ISL1, ADAT1, S100PBP, SST, TMLHE, GCK, CHD2, BRD3, EPYC,
HES7, SFI1, CELSR3, BTLA, TLE2, USE1, POLQ, OMP, LSM14A, RABL2A, GPN1, LYRM2, SPRY1, ILF3, PHYH, SFSWAP, CD4, CRTC3, ERP44, SFT2D2, HYAL4, GPC3, EIF4A3, ZNF565, GDF9,
LRRC8D, METAP2, MAEL, UPF3B, SCNN1A, PTBP1, TCTA, RGS1, NPY1R, EYA1, TOM1, RPS10, SERPINA1, PDGFC, CLDN4, SDC4, CA8, TMEM185B, GCC1, FZD5, FCRLA, MYCBPAP, RPS19, MCM4, LIAS,
REPS1, PELO, ZNF410, SDCBP2, NDUFV3, TMEM9B, LAMA4, RPL37A, ASB4, CLCA1, TAS2R40, BCL2L14, SNX9, POFUT2, STX16, RPL5, DENND3, XPO4, SSBP4, TXNDC5, TMEM176A, TSPAN3, MIA2, SND1, NAB2,
NXPE2, CTSS, AGER, VKORC1, ARRDC1, TMEM176B, CCL25, BIRC6, TFCP2, OAS3, NIPAL2, GSTZ1, SSR1, DYNC2H1, PEAR1, FZD8, ESYT3, USP37, AS3MT, SLC35F5, TSPAN10, DVL1, HDAC6, NR3C1, GPR85,
CD300C, STAT1, CMBL, KEAP1, ARMCX3, ARHGAP36, FAM193A, SLC26A8, THOC3, QNG1, COPZ1, GJB5, RNPS1, CFAP410, GHSR, MICAL3, LRRC18, NAGPA, PARP8, ITK, EXOSC2, TNIP3, PPOX, TTC4, MLC1,
DHCR7, GTF2H2, ACADS, SMG9, GARNL3, DIABLO, RPS6KA6, TRMT2A, COL4A5, GOLT1A, FCGR2A, CFD, SLC1A5, NADK, PRSS41, DNM2, RPL30, ITGB6, SERPIND1, CNOT4, WDR46, NPDC1, RANGAP1, ANAPC5, FBXO8,
C1orf54, SREBF1, CCDC15, TAPBPL, RREB1, CRLF2, RPS11, CIAO1, NCK2, OR13J1, C4orf17, EP300, AIMP2, AMIGO2, HEMK1, ANKRD6, RNPC3, HSD3B7, OSGEP, NOL3, SPTLC3, REXO2, DDX39A, CCDC80, VKORC1L1,
STX3, PLCD1, SAP18, BIRC5, BNC1, MTM1, CLEC4G, GDPD2, INTS8, ADCY6, APOC2, RPS21, MEOX2, GOLPH3L, CD9, ELOF1, LONP2, ADISSP, CHFR, ZNF22, CAAP1, TMEM175, ADGRL2, TMEM263, G3BP1,
TEX9, MDK, SDHC, ACADVL, UBXN2A, FAM162B, CTSV, GPC4, PCDHB16, SLC36A4, MCM3AP, RDH16, CSPG5, MTHFR, RFX7, COQ4, RNF180, FADS1, DNAH1, LRP5, FAM149B1, PARP12, IL17B, ESRP1, LMNA,
DENND1A, RARA, SPATS1, GNL2, IL13RA1, AGPAT5, ISLR, RHBDL1, SLC22A13, PCDHB14, MAP3K20, ALPK1, PDIK1L, DEGS2, DDX31, RPGR, GDPD3, JAM3, RPS14, RCAN1, CUL7, GNB2, DERL2, PMVK, PRKCSH,
SECTM1, APOBEC3B, SCN11A, RPL8, GTF2I, SDCCAG8, PRR14, LAD1, TMEM9, C2orf68, PTPRN, PIK3R4, P2RY14, RFC5, SRD5A1, TNRC6A, B3GNT8, TSR3, ATIC, EPM2AIP1, SLC25A35, COQ8B, EMG1, NKAIN4, HIGD1A,
TAP1, RPL35, SMTN, HERC1, RETN, LCA5L, ESR1, RAX, NCSTN, SSU72, RIMBP2, FCGR2B, ARR3, DLX2, TOR1A, SLIT2, MEST, TRAPPC2L, BAZ2B, TRIM27, DLX1, IFT81, RNF144B, PWWP3B, LAMB2,
LOX, PECR, TXNDC11, PLEKHN1, ANAPC4, LBX1, POLR2D, UTF1, PRPF3, PDGFD, SOX12, STAT5B, RBM12B, IGSF1, CCDC77, RIPK3, AKAP8, UGT2B28, CIZ1, UBE3A, RPL11, PARP10, GPRASP3, YME1L1, BCL2L10,
NFKB1, FGF23, NTRK2, TERF1, ZFAND6, DAPP1, NSMCE1, KIDINS220, UBE2A, WNT2B, MYRFL, MIER2, IRX4, TRAF5, DUOX1, ALG2, ADAT2, TMEM107, CD109, TPT1, EPCAM, PDPN, SPEF2, GBP7, HNF4A,
AMFR, SVBP, LYSET, RPL35A, CYP2C8, SMS, USB1, ZNF205, CRY1, NUCB2, GLE1, ALDH9A1, IP6K2, ODAD4, POMC, CD63, CAMSAP1, SDC2, LIME1, RPS16, FAT4, GBP6, GNB1L, POU2F2, THAP1,
RRH, TSPAN6, RPS3, DAPK2, PDE9A, SLC5A3, TMEM248, RNF208, DCTD, ZBTB22, RYR3, GNAZ, SPINT2, TMBIM6, MACROD1, KCNK2, MRPS23, MATN4, KIFC2, NFKBIL1, ADAM29, COL6A2, GNAI2, MTERF4, BLK,
COL5A2, MCRIP2, SESN3, AKR7A2, SLC38A5, LYRM9, GPX3, KRT31, GOLGA5, RNASE10, LMAN1L, C19orf44, CLDN12, SUOX, ZNF551, MPEG1, KIF15, KIF12, SSR2, RIN2, PLEKHG6, C1QTNF9B, RHEBL1, SLC35B2, ABCD1,
ALDH1L2, PER2, SFRP2, CAMK1G, RPL23, AMPD3, RABEP2, KLHL36, CNIH2, RNF215, NCOA4, KISS1, RPS27A, RBBP6, FBXO10, FBLIM1, PAN3, TMEM35A, TIMCC, ME2, PSME1, DONSON, BET1L, PIK3R1, ACER3,
VPS37C, ERLIN2, STMN4, BCL3, LZIC, ZNF43, ARHGDIA, ACOT12, PHTF2, DHRS7, SGCE, RPS6KL1, SPINK5, NDN, PAPSS1, RNF213, HABP2, GSTP1, SIX3, DNAJB12, CLCC1, IL17RC, ZNF764, DUOXA1, PRKRIP1,
EFHD1, MC3R, ENKD1, CCT2, GRB10, TMEM209, SRSF2, ZCCHC9, CNIH3, CRYGD, MAGEB16, RBP4, DHRS11, DPM3, IZUMO3, KMO, BCAN, SON, ITGB1, CRELD2, SERPINB12, NYNRIN, S100A6, DDX39B, ERGIC1,
FMO1, IRAK1, TMED3, MAML3, WWP2, DCPS, TNXB, PCDHGB2, MDFI, SNX33, CRYBB1, SMAGP, JUND, DOCK5, S100A1, ZPBP, NAA15, TRAFD1, ECH1, EIF2S1, TEX11, EMC10, DNAJB4, CCDC127, COMMD2,
SURF4, TRMT1, SLC3A1, TRIP4, MPPED2, RP1L1, PTGER3, TMEM171, SUGP2, TRAPPC2, PARP4, ZFP64, BRD8, LRRC40, SDF2, TRIM28, C19orf47, RPS26, C4orf51, DUSP26, TIPIN, ETFB, UHRF1, RBM4, CBLN4,
ZMAT5, STAB1, NXF1, PPCDC, MTCL3, CDK20, TXNIP, SET, DPT, SIX5, MSTO1, MAP3K19, VTI1B, CARNS1, HOXB4, ZBTB37, PCDHGA12, ERBB2, EFNA5, DYNC1LI1, HAUS8, PCSK1N, USP43, NUP210, CTNS,
FLNA, POPDC1, MS4A7, CPA1, HEPHL1, CDKN2C, VAT1, SBNO2, ITGAX, RPS15, FCHO2, PGR, IRX1, TRIM63, THBS3, GPR171, CETN3, SLC38A7, TUBG2, BARX2, HYAL1, MPDU1, ADGRG1, CTDSP1, ZNF383,
GHRH, HAX1, RIOX2, DYRK1A, LY86, KCNE3, DDX5, CTF1, CYP21A2, VMA22, RFX3, AATF, SLC6A19, WASHC1, DPEP1, BMP15, ETS2, MARVELD1, TTC8, GCLC, MAP3K21, IFT172, TSLIG2, PXK, FGFR1,
MRPL24, SRP14, VPS50, PSMB11, EPS8L1, UPK1B, PRR3, MUSTN1, SHROOM1, MAGEL2, MORN2, VWA3A, TMEM128, MARCKSL1, TRIR, MACROH2A2, MYL6B, OPRL1, ZNF627, AIF1L, SPECC1L, SFXN1, RASSF9, EPB41L2, F3,
CDC73, GTF2H1, ABHD4, FNDC9, FKBP3, DDRGK1, PTS, ACP2, RAD51AP1, ZBTB48, AQP9, N4BP2L2, POU2AF1, CHIA, SMARCA4, KRT17, KCNE4, SLC15A2, RPAP3, NOTO, SIL1, IRF1, NATD1, PHF8, ADPRH,
AVPR1A, CNN2, CXCL17, KLHL5, CCL19, ETV4, CMKLR2, STIP1, EMC3, SEC11A, ACTL7B, TBC1D23, RALBP1, GINS3, RPP21, KCNV2, EEF1B2, PPP4C, LUC7L, C5AR1, C8G, RHBDD2, SLC35A1, MTMR9, TREM2,
NR5A1, CNKSR2, IKBKB, TMEM164, RELB, EPX, ZC2HC1C, SLC17A9, WDR77, JAGN1, SLC4A5, NMU, XRCC2, SYCP2, FAM90A1, SPATS2, SLC29A3, DUSP12, AADAC, TMEM179B, HM13, AAR2, RLBP1, DLK1, CMTM8,
HSPB8, NECTIN2, SSR3, PROZ, OTP, P3H3, ZNF143, EXOSC10, NLRX1, BAIAP2L2, GRHL2, TBC1D32, NOP16, BUB1B, PIGP, BBOX1, PRG2, RPS6KA2, CRIP1, U2AF2, PDK4, ETV6, ERCC3, PELI3, ZDBF2,
LIN7C, FAM219B, TXNDC9, RCC1, SENP8, PCDHGA6, LOC101929469, HSPB7, IFRD2, TMC8, LGALS8, NTMT1, CYP20A1, MFAP2, EEF1A1, ARL10, ZMYM3, ATR, SH2D1A, HEMGN, ENOX1, SHROOM4, GTSE1, SLC26A2, AFF4,
BUB1, MIOX, CISD2, VN1R4, USP11, CLEC11A, HCAR2, HOXB6, ZSCAN20, METAP1D, ATAD2, CCL2, SULT1C3, SLMAP, MYNN, SMIM14, PCDHGB1, RPS2, C14orf180, CFAP68, PLA2G6, TRAPPC6B, PSMB4, FNDC3B, SLC19A2,
TRIM25, DDX11, ATRAID, GET4, SLC35D2, GANAB, ARPC1B, ETFDH, CFH, PIEZO2, MUC15, ARMC10, APPBP2, RNF115, MAP7D3, NCOR1, TWSG1, SPIDR, ARF6, TNFSF13B, B3GALNT1, F2, CCN4, CES4A, SBNO1,
C1GALT1, GLOD5, MED8, SSBP3, EIF5, VEZF1, PCBD2, PAPOLA, GJB2, SUV39H2, DNAJB9, AHR, P3H1, PPM1G, DYNC2I1, SAV1, RNPEP, STC1, FRG1, TMEM220, RNF138, COX7A2L, IFNAR1, PRMT2, KLRB1,
HCK, SPATA24, WDR27, TMC3, MTRF1L, FARS2, PLXNB2, PRELID2, AARSD1, METTL22, MOSMO, HNRNPF, FHL1, ADI1, C1QB, OR1S1, RBM39, MTMR10, SENP7, TREX1, RNF139, PRRX1, HNRNPU, DCAF7, GDF15,
RPS28, PTPRO, KLHDC8B, PEG10, HAUS4, ARL6, CCNB1, PLSCR4, WHR1, MAFG, FMNL3, ANPEP, CD300LD, ZDHHC13, RNASE2, PCSK1, SNU13, CARM1, FHAD1, DNAJC17, SLC67A2, PCSK9, TMED6, KCNMB1, CD5L,
CDC25A, EPCIP, AK8, MAP6D1, CYP26A1, CXCR2, SIX1, MMS19, ASF1B, RAB27A, BID, RSRC1, CMTM4, MARVELD3, RPL26, CCNH, SERPING1, IFT52, PRELP, RAD54B, PXN, FANCE, AMPD2, TMEM100, GPS1,
CERS5, DOCK7, RFX1, YWHAB, RIOK1, KANSL1, IMPG1, BTBD16, F8, CIAO3, IMPA2, HDGF, ANKMY2, LY9, KTI12, MROH7, SLC46A3, GSTM4, GLP1R, EARS2, PPIH, ADAMTS6, SF3A1, LIX1, DUS4L,
FERMT2, TIMP3, BRDT, ALDH6A1, LIM2, ITGB3, FGFR4, REC8, ATP13A4, ADAM28, FAM89B, RGS14, EXOSC5, SYNGR3, HAND1, SNX3, RNF170, CMSS1, UNC5B, NAGA, EPHB4, TSLIG3C, POLR3E, FABP5, FASTKD5,
ERCC6L, SARDH, TPP2, TSC22D4, APLNR, UBP1, MYH4, GMIP, ELOVL3, RAD51D, TCEAL9, SCG2, OLFML2B, ADPGK, LMF1, TTLL9, EPB41L5, USP24, NOS2, C11orf91, LEFTY1, UNC119, GDPGP1, OR4N5, C5orf63,
LZTR1, RFC3, NR1D1, NUP43, OR52L1, RSU1, WRN, BEGAIN, CREB3L2, MYEF2, MYL12B, MIXL1, GIGYF2, LAMC1, RETREG1, LTC4S, LRRC42, KRT40, IL1R2, SWI5, ATAT1, CYP24A1, RIOK3, PAFAH1B1, SCNN1B,
FOXD4, CBR1, DGKA, GJD4, MED31, OXLD1, OR13A1, UCP2, METRN, VPS26B, BEX3, MYG1, CD96, KIF9, TRAF3IP2, HELQ, MAGT1, SPTSSB, AQP5, COMMD8, LRP2, P3H4, FOXO4, NALCN, PTH,
GATA2, SLC66A1, LYPD3, ZPR1, UBXN1, CIB3, NUDCD2, GABRQ, SERPINA11, ZCCHC18, GET1, APEH, ADAMTS3, CRABP2, NRM, ZNF32, PTPN6, CGA, WBP4, UBL5, NR4A2, MGAT1, GPR156, EML6, TMEM125,
LEPR, CLPSL2, TDRD5, PLSCR3, SCYL1, VASH1, HSD17B10, FLYWCH2, EEFSEC, BAZ1B, TIMM10B, ITIH3, FASTKD4, MATCAP2, FEZF1, GFPT2, FAM76B, CAPNS1, MKI67, ZNF711, CNOT10, OXNAD1, RFC4, BNIP2, LIMK2,
PAFAH1B2, KIRREL2, PPP2R2B, LRIG1, MARCHF8, SETX, NUP214, GK2, CHTF18, USP53, GSTM2, RTCB, TRMU, SMCO1, TTLL6, TNFRSF12A, RPL27A, SMC1B, FAM162A, ZNRF4, SEZ6L, PSMG3, MMGT1, MRPS5, CD200,
FZD2, EAF2, MTNAP1, ATG7, SFPQ, GGA2, CAMK2G, COX17, NME8, PEX3, CD8B, SARAF, MYOCD, GNAS, OR9Q1, IGF2BP1, GUSB, ERICH6B, IST1, METTL18, CFL2, GLRA3, ORC5, TMEM119, RRAD,
NAA10, MS4A3, TOMM20, CCDC106, HSD17B6, CLYBL, PCED1B, PNLIP, ALOX12, GPC6, ARID1B, CNOT6L, BIK, PAK3, ATOH1, EIF3B, RESP18, CD79A, C7orf25, NRG4, SLTM, CEP128, CORO1C, SELPLG, FTCD,
PRKD2, CTLA4, MAFK, TRAPPC5, TMEM219, SEPTIN5, ANKS6, THADA, MRPL48, PSMA8, MSI1, SCMH1, MOV10, QRFP, ACCS, MRGPRX4, KDM8, JAM2, CCL17, RELA, C11orf58, CD84, MRPS35, CMPK1, EXOSC7,
HPSE, MYO10, CALML4, TIMP1, WDR55, IL2RB, ETS1, DDX19B, WNT2, CCDC59, ZNF512B, PGLYRP2, NUDT16, OR5J2, PCNX4, SNX11, CACNA1S, FITM1, KATNAL1, NANS, CASP2, ABHD14B, UTP6, EXOSC3, SERPINB9,
IL5, C19orf25, WDR73, SKIC3, DAP3, AP5B1, EPN2, LHFPL1, TRPC4AP, MYCBP2, TNFAIP2, RALGPS2, RGS2, SLC14A2, CCDC18, SUB1, ALKBH3, NAT1, COL7A1, RALA, OTOP1, ISYNA1, PELI2, FKBP9, VPS53,
ACSM2A, MMP15, ARL5A, HINFP, VIM, POLR2M, LENEP, RGS9BP, DPH6, CFLAR, MCFD2, GRB7, CSTF3, KPTN, GATA5, MRPS2, TCP1, POLR1D, ADCY5, PP2D1, GLRX2, BEST2, HNRNPD, AKR1D1, ISCA1,
COL9A1, HYCC2, GRN, ZNF567, BCAR3, TOR1B, SESN2, HNF1B, ZNF580, HSH2D, HOXD8, OR2C1, DND1, CCR10, MRNIP, C16orf54, GGT1, PELI1, MYO1F, EFHB, AMDHD2, KRI1, MORF4L2, NFYC, DALRD3,
CRYGS, KLF11, TMEM67, TLR2, MACO1, NUP58, AADAT, GBA2, RGS9, BSX, REG3G, FBXO32, ZNF24, PKNOX1, HBS1L, ECI2, HOXD10, USO1, KRAS, MRPS34, ACSL1, NLRP5, NELFE, YJU2, POLD2,
DOCK11, PIGC, TMEM79, TRAM1L1, VRK2, SSBP1, PKD1L1, DNAJA3, MGA, TMEM221, HOOK3, PSD4, MASP2, TMEM106C, MEGF6, SNRNP70, ILDR1, TP53BP1, FIBP, SMIM8, DPH7, MPO, TMUB1, NUPR1, FAM53A,
USP27X, CENPE, ADAM30, IL1RAPL1, C1orf53, TSSK4, MEX3C, ZNF219, CARTPT, ISG15, KRCC1, TDP1, MYO15A, ZSWIM3, AIRE, CPT1A, LACTB2, TBC1D21, BCL2L12, TOR2A, KCNA5, VPS16, TXNRD2, ENPP1, MCPH1,
ITGB2, APOF, NAA35, DCAF10, LEFTY2, SEMA5A, KCTD21, GSTA3, SLC33A2, EVL, PALLD, A3GALT2, CFAP44, VGF, PIPOX, ZMYM5, STARD3NL, MED7, MYO1E, RHBDD1, TENT5A, NFRKB, SIRT5, CDC14A, DYRK1B,
MEI1, ABCC9, GSX1, LAT2, WDR25, ABHD16A, SPTSSA, NAPEPLD, SCAMP4, MSLN, SLC35F6, NOTCH2, SETD3, VSIG4, BBS7, DLEC1, NME3, DNAJC19, IL36A, HARS2, D2HGDH, TNPO1, THBD, AQP7, SYTL5,
PRDX6, POU2AF3, OMA1, ATG10, CABP5, BMAL2, FAM217A, ZNF672, SLC35H1, CTRL, XXYLT1, ACP3, NEK3, CYB5D2, CACNG1, DMTF1, DCBLD1, CD38, ANKS4B, IGSF23, TSPOAP1, TMCC3, CCDC122, TICAM1, LRTM1,
CD44, FRRS1, MPP4, EIF1AD, GOLM2, LIF, CDHR2, HES2, NADSYN1, GPR101, MOGAT1, ART5, FAU, PRPF18, ABCG2, CXCL10, NEK5, PDLIM5, PUS7L, DCXR, NUDC, COL25A1, F10, AQR, ATP6V0A4,
NRTN, TLX2, CLDN10, DNASE1L3, OXA1L, ADAMDEC1, ARPC1A, HSD17B13, CENPO, TGIF2, USP21, ISY1-RAB43, CHAC2, SUPT5H, PODXL2, FGFRL1, CELA1, SWSAP1, LRP11, NUFIP1, SETDB1, SYTL4, WNT3, RNF40, INTS9,
UBQLNL, IGFBP3, COX18, CHMP2A, CEP63, P2RY12, SLC61A1, SNAPC2, NEK8, KLHL10, PARVG, XDH, MFSD2A, HLA-DQA1, GPN2, NEU2, OR4K1, TPP1, CRX, OAF
